Single cell expression cluster 109: Neurons - Neuronal signaling
Homo sapiens, Human Protein Atlas

Genes (333):
ABCG4, ABHD14A-ACY1, ACACA, ADAM32, ADARB2, ADCY8, ADD2, ADGRA1, AIRE, ALDH5A1, ANKRD30B, ANKRD30BL, ANKRD34C, APBA1, ARHGAP44, ARK2C, ASAH2, ASXL3, ATCAY, ATL1, ATP13A2, ATP1A3, ATPSCKMT, AVP, B3GAT2,
BARHL2, BEGAIN, BRINP2, BRINP3, BTNL2, BX664615.2, C1QL1, C1QL2, C20orf203, C2CD4C, CACNA1B, CACNG2, CACNG5, CACNG7, CALHM1, CAMTA1, CAPRIN2, CAPS2, CARMIL3, CASKIN1, CCDC85A, CCDC92, CDH7, CDK5R1, CELF4,
CER1, CHL1, CHRM2, CHRNA4, CHRNA6, CHRNA7, CHRNB2, CIROP, CLEC2L, CLSTN3, CLVS1, CNTN4, CNTN5, CNTNAP2, CNTNAP5, CORT, CPLX1, CRACD, CRTC1, CSMD2, CTXN3, DCX, DIRAS1, DISP3, DLGAP4,
DLX1, DNER, DOCK3, DRD5, DRGX, DTX1, ECE2, ELAVL2, ELAVL4, EML5, EML6, ENSG00000261130, ENSG00000268533, ENSG00000276302, ENSG00000285283, EPHA8, FAM110B, FAM237A, FAM78B, FBXO44, FCHSD1, FGF17, FNDC5, FOXB2, FOXO6,
FRMD7, GABRA1, GABRG3, GAD1, GALNTL6, GDPD1, GLRA2, GLRA3, GLRB, GLYATL2, GNRH1, GPHB5, GPR148, GPR156, GPR162, GPR26, GPR3, GPR83, GRIA4, GRIN2D, GRIN3A, GRIP1, GRPR, GVQW3, HCN3,
HCN4, HCRTR2, HECW1, HHLA1, HRH3, HTR1E, HTR2A, HTR7, IBSP, IDS, IFNA5, IGLON5, IL1RAPL2, INA, IQSEC3, JAKMIP3, JPH4, KCNA2, KCNAB3, KCNC1, KCNC2, KCNH7, KCNK18, KCTD6, KIAA0319,
KIAA0408, KIF3C, KIF5A, KIFAP3, KLHL1, KRTAP5-11, LBX1, LGI2, LHX5, LIMK1, LNP1, LRFN5, LRP1B, LRRN2, LYNX1, LYPD6, MAB21L2, MAPK9, MAPT, MARCHF1, MAST1, MC4R, MEGF8, MEPE, MTCL3,
NAALAD2, NAT14, NAT16, NDRG4, NDST4, NELL1, NKX6-3, NMBR, NPM2, NPPC, NPSR1, NRIP3, NRSN1, NRXN2, NWD2, NXPH1, NXPH2, OC90, ONECUT1, ONECUT3, OR10D3, OR13C3, OR13C4, OR2AJ1, OR2AK2,
OR2I1, OR2L13, OR2L2, OR2L3, OR2L5, OR2L8, OR2M2, OR2M3, OR2M4, OR2T6, OR8A1, OR8D1, OTP, OXT, PADI1, PAK5, PANX3, PCDH11Y, PCDH19, PCDH7, PCYOX1L, PGBD1, PLEKHD1, PLSCR5, PLXNA3,
PMFBP1, PNMA3, POLR3G, POU4F2, PPFIA3, PPP2R5B, PRLHR, PTCHD4, PTPN20, PTPRD, PUS7L, PVALB, QRFPR, QRICH2, RAB3C, RAB6B, RELL2, RET, RGS7BP, RHBDL3, RIMS3, ROBO2, RSPO4, SANBR, SCGN,
SCN1A, SCN1B, SCRT1, SCRT2, SCYGR4, SCYGR5, SEPTIN4, SGCZ, SHISAL1, SIAH3, SLC10A4, SLC26A11, SLC2A13, SLC2A6, SLC32A1, SLC35F4, SLC44A5, SLC4A3, SLC5A7, SLC6A3, SMPD3, SNPH, SNRPN, SP9, SPDYE11,
SPTBN4, SRRM3, SRXN1, ST6GAL2, ST8SIA2, STAC, STAU2, SUPT3H, SV2A, SV2C, SYT2, TACR1, TAS2R7, TAS2R8, TAS2R9, TBCE, TCERG1L, TENM2, TFAP2B, TFAP2D, TH, TMEFF2, TMEM114, TMEM132E, TMEM145,
TMEM200C, TMEM255A, TMIE, TPH2, TRIM49B, TRIM67, TRIM69, TRO, TRPC5, TSPOAP1, TTBK2, UBE2O, UCN, UNC5D, UNC79, VAMP1, VAX1, VIP, VSTM2A, VSTM2B, VSTM2L, VWC2L, XKR4, ZC2HC1B, ZIM2,
ZMAT4, ZNF222, ZNF280B, ZNF449, ZNF675, ZNF74, ZNF804A, ZNF892
